HP_NARROW_PALPEBRAL_FISSURE
Homo sapiens, MSigDB 2026.2.Hs, Human Phenotype Ontology

Narrow palpebral fissure. Reduction in the vertical distance between the upper and lower eyelids. [https://orcid.org/0000-0002-0736-9199]

Exact source: HP:0045025

Members (82):
PGM3, AHDC1, DLK1, HDAC4, KIF26A, POLR3A, INTS1, TRIP12, FBXO11, SPOP, TBX15, HSPG2, ADNP, CEP55, B9D2, KMT2A, UBR5, DOCK6, ESS2, TENM3, NSD1, DDR2, PIK3CA, B3GLCT, SRCAP,
PHF6, KPTN, MEG3, EDEM3, DGCR2, CACNA1G, ZMYM2, PSMD12, MAPKAPK5, SMARCA2, TBX1, NOTCH3, ARID2, SLC6A17, DGCR6, RNU4-2, PPP2R5C, PCNT, EFEMP2, TRMT1, RTL1, RECQL4, KDM4B, DGCR8, FAT4,
RBMX, ADAMTSL2, DHX9, EBP, TBL1XR1, GATAD2B, DDX6, RFX7, PYCR1, SPEN, LARP7, ATXN7L3, FRA10AC1, SMAD4, GPC6, MED13, CTCF, DNMT3A, BICRA, GTF3C3, RPL10, CDC42BPB, PDE4D, KLHL20, KCTD1,
FOXL2, MYCN, TAF4, UBAP2L, WDR35, PCGF2, GABRA3
